# ISWI-type complex

Organism: Bos taurus
Source: Gene Ontology annotations
Aspect: cellular component
Evidence codes: IEA electronic annotation

Any nuclear protein complex that contains an ATPase subunit of the imitation switch (ISWI) family. ISWI ATPases are involved in assembling chromatin and in sliding and spacing nucleosomes to regulate transcription of nuclear RNA polymerases I, II, and III and also DNA replication, recombination and repair.

Genes annotated directly (3):
- CECR2 (CECR2 histone acetyl-lysine reader): part of, IEA
- SMARCA1 (SWI/SNF related, matrix associated, actin dependent regulator of chromatin, subfamily a, member 1): part of, IEA
- SMARCA5 (SWI/SNF related, matrix associated, actin dependent regulator of chromatin, subfamily a, member 5): part of, IEA

Further genes annotated to more specific terms (8):
BACC1 BAZ1B BPTF HMGXB4 LUZP1 POLE3 RBBP4 RSF1

Identifier: GO:0031010
Parent terms: is a SWI/SNF superfamily-type complex
Child terms with annotated genes: CHRAC (1); NURF complex (5); ACF complex (1); RSF complex (2); WICH complex (2); NoRC complex (1); CERF complex (4)
